Disease: methylmalonic aciduria and homocystinuria type cblG
Species: Xenopus tropicalis
Database: Alliance of Genome Resources disease annotations
Description: A methylmalonic acidemia that is characterized by megaloblastic anemia, lethargy, failure to thrive, developmental delay, intellectual deficit and seizures, has material basis in homozygous or compound heterozygous mutation in the MTR gene on chromosome 1q43 that causes an inborn error of vitamin B12 metabolism.
Identifier: DOID:0050733
Parent terms: is a Methylmalonic Aciduria and Homocystinuria; is a amino acid metabolic disorder
Evidence codes: IEA electronic annotation

Associated genes (1):
- mtr (5-methyltetrahydrofolate-homocysteine methyltransferase): implicated via orthology, IEA based on MTR (Hsa)
